Organism: Homo sapiens
Source: Gene Ontology annotations
Aspect: cellular component
Evidence codes: IBA biological aspect of ancestor; IEA electronic annotation; IPI physical interaction

Genes annotated directly (5):
- CLOCK (clock circadian regulator): part of, IPI PMID:10864977; IPI PMID:23229515; IBA; IEA
- BMAL2 (basic helix-loop-helix ARNT like 2): part of, IPI PMID:10864977; IEA
- NPAS2 (neuronal PAS domain protein 2): part of, IBA
- PASD1 (PAS domain containing repressor 1): part of, IBA
- BMAL1 (basic helix-loop-helix ARNT like 1): part of, IPI PMID:23229515; IEA

GO term: CLOCK-BMAL transcription complex
Transcription factor complex which interacts with E-box regulatory elements in target genes, including Period (Per1, Per2, Per3) and Cryptochrome (Cry1, Cry2), to activate their transcription during the daytime. The CRY-PER complexes inhibit CLOCK-BMAL1-driven transcription in a negative feedback loop to generate circadian rhythms.
Identifier: GO:1990513
Synonyms: CLOCK/BMAL complex
Parent terms: is a RNA polymerase II transcription regulator complex
